Organism: Homo sapiens
Source: MSigDB 2026.2.Hs, GO molecular function

Members (9):
CASQ2, HRC, NAGLU, LCN2, S100A7, CASQ1, MYT1L, SLC39A4, FTH1

Gene list: GOMF_METAL_ION_SEQUESTERING_ACTIVITY
metal ion sequestering activity
Exact source: GO:0140487
